Organism: Homo sapiens
Source: Harmonizome dataset DISEASES Text-mining Gene-Disease Association Evidence Scores
Set type: disease
Association: gene-disease associations from automated text-mining of biomedical literature
Measurement: association by text-mining

Genes (221):
SCN9A, SCN11A, SCN8A, SCN3A, NGF, CABIN1, TAC1, TRPA1, TRPV1, NME1-NME2, NME2, ATP12A, ATP4A, SLITRK1, ARHGAP12, TACR1, PTS, SLC6A4, SCN10A, SYNRG, ATP5PD, HTRA1, BDNF, NPS, GABBR1,
LIN7C, GLYATL1, VAT1, TPH1, GNB3, CCR2, GHRL, UPK1B, PSTPIP1, ELP2, GPC6, AIF1, ADRA1D, KLK3, CRCP, KIN, EGOT, CPA3, KCNJ16, LRRC32, PTER, SNX9, ATF3, KCNK18, RND1,
TNF, MYDGF, GCH1, CPA4, ASIC3, HTR3A, C11orf40, CAMP, TSPO, PTDSS1, IL1B, NTF3, POMC, IFT122, BHLHE22, CCL2, PEPD, XCL1, FDXR, GPC3, OPRM1, TXN, PALS1, GRIN2B, CRP,
WRNIP1, SP9, LIN9, GHSR, CALCA, KDM6B, RAI1, GRIN2C, ASMT, SMCP, P2RX2, SP6, CPSF4, MT1A, UCN3, ARSL, EIF4G2, SLC25A19, CXCL8, IL6, PENK, NPY, CD4, AMER1, THAP1,
P2RX1, PPT2, PDYN, TSN, CCK, RNASE2, CRBN, CCL3, PER3, AANAT, SUMO3, SLC18A2, GPANK1, ADRA1A, SHC1, SCO2, DCXR, ANXA6, GPC1, TES, SHF, MEFV, SUMO2, KCNQ3, GALE,
BCHE, MED28, COX5A, THEM5, TFCP2, IL10, GFAP, SCN1A, SGSH, GRM5, CRH, SCN1B, SUFU, TFPI, RBMS1, PLK2, OPRL1, PAX9, DBH, CD3D, TACR2, CCL1, PTH, COMT, SEPTIN9,
HBEGF, SLC16A2, GAA, FANCI, IGF1, UPK3A, BMP2K, ADRA2A, KCNQ2, CRHR2, CACNA1B, TMPRSS15, ARHGEF16, ZNF77, ACSL1, MAOA, KCNJ13, MRPL49, CALCRL, CMA1, SNAP23, NDUFS2, DLL1, USF2, SLC17A7,
KNG1, STAB2, PPIG, PIK3C2A, PYY, UBAP1, SIK1, LIFR, PPP2CA, NDUFS3, NPHP1, SCGB1A1, MARK2, SNRPN, WDFY2, PHYH, CXCL12, FBL, IL6R, MGAM, FBLL1, AFF2, TRH, HTR1A, SOCS3,
PER2, FOXL2, FLNA, NOS2, CYP2C19, CYGB, CYP1A2, IL1RN, GNAS, LMNA, ALPG, ALPP, ALPL, NECTIN1, CDK5, PTPN11, LHCGR, NDUFAB1, PYGB, PYGL, TJP1

Set: somatoform disorder
A disease of mental health that involves physical symptoms suggesting a physical illness where the biological or medical cause of the symptoms is indeterminate. (Human Disease Ontology, DOID_4737)
